Organism: Mus musculus
Source: Gene Ontology annotations
Aspect: cellular component
Evidence codes: IBA biological aspect of ancestor; IDA direct assay; IEA electronic annotation; ISO sequence orthology

Genes annotated directly (2):
- Best2 (bestrophin 2): part of, IDA PMID:16912113
- Clcn7: part of, IBA; IEA; ISO

Genes annotated directly: part of, IEA; ISO (6):
- Ano6 (anoctamin 6)
- Gabra4 (gamma-aminobutyric acid type A receptor subunit alpha 4)
- Gabrb3 (GABRB3, gamma-aminobutyric acid type A receptor subunit beta 3)
- Best1 (bestrophin 1)
- Gabrg2 (gamma-aminobutyric acid type A receptor, subunit gamma 2)
- Ostm1 (osteopetrosis associated transmembrane protein 1)

Further genes annotated to more specific terms (3):
Glra1, Glra3, Glrb

GO term: chloride channel complex
An ion channel complex through which chloride ions pass.
Identifier: GO:0034707
Parent terms: is a monoatomic ion channel complex
Child terms with annotated genes: glycine-gated chloride channel complex (3)
